zinc chaperone activity (GO:0140827)
Homo sapiens, miEAA, GO Annotations indirect mature

microRNAs (15):
- hsa-miR-7159-5p
- hsa-miR-421
- hsa-miR-4272
- hsa-miR-5089-3p
- hsa-miR-3065-5p
- hsa-miR-4658
- hsa-miR-4758-5p
- hsa-miR-7-1-3p
- hsa-miR-6790-5p
- hsa-miR-505-3p
- hsa-miR-7-2-3p
- hsa-miR-1909-5p
- hsa-miR-511-3p
- hsa-miR-1238-5p
- hsa-miR-8081
